Disease: Noonan syndrome 13
Species: Danio rerio
Database: Alliance of Genome Resources disease annotations
Description: A Noonan syndrome characterized by developmental delay, variably impaired intellectual development, reduced postnatal growth, and craniofacial anomalies that has material basis in heterozygous mutation in the MAPK1 gene on chromosome 22q11.22, where the mutation enhances phosphorylation of the kinase.
Identifier: DOID:0112161
Synonyms: MAPK1-RELATED CONDITION; NS13
Parent terms: is a autosomal dominant disease; is a Noonan syndrome
Evidence codes: IEA electronic annotation

Associated genes (1):
- mapk1 (mitogen-activated protein kinase 1): implicated via orthology, IEA based on MAPK1 (Hsa)
